Gene set: PVDL(WBbt:0004090)
Species: Caenorhabditis elegans
Database: WormEnrichr library Anatomic Associations WormBase 2018
Set type: genes associated with an anatomical structure

Genes (68):
atg-18, bicd-1, casy-1, cgh-1, coq-8, cpb-3, dcr-1, ddx-17, deg-3, degt-1, dma-1, dop-1, dop-3, dsc-1, eat-4, egl-3, egl-43, egl-46, erm-1, exl-1, exoc-8, F49H12.4, flp-22, flp-4, fmi-1,
frm-4, frm-8, goa-1, hpo-30, hsp-4, inx-12, kpc-1, larp-5, lgc-12, lgc-53, max-2, mbl-1, mec-10, mec-19, mec-3, mec-6, mec-7, mec-9, mir-124, mtr-4, nhr-111, nlg-1, nlp-11, npr-2, oig-8,
osm-9, paqr-1, pkc-1, rab-10, rbm-39, rsp-3, rsp-6, ser-2, set-2, srab-12, sup-26, tiam-1, top-1, trpa-1, tyra-2, unc-32, unc-62, unc-7
